Organism: Caenorhabditis elegans
Source: WormBase anatomy annotations

Genes expressed here (8):
- cnd-1 (Neurogenic differentiation factor 1): WBPaper00040986; WBPaper00031983
- egl-18 (Putative transcription factor egl-18): WBPaper00004833
- elt-6 (Transcription factor elt-6): WBPaper00004833
- hcp-3 (Histone H3-like centromeric protein hcp-3): uncertain, WBPaper00005281
- hlh-2 (Helix-loop-helix protein hlh-2): WBPaper00002826
- nhr-2 (Nuclear hormone receptor family member nhr-2): uncertain, WBPaper00002779
- pes-1 (Forkhead box protein pes-1): WBPaper00001926
- ten-1 (EGF-like domain-containing protein;Teneurin-1;Tox-GHH domain-containing protein): WBPaper00025239

Genes expressed here: WBPaper00040986 (30):
lir-2, sup-37, eor-1, fkh-4, madf-10, mnm-2, ceh-43, nhr-49, ceh-21, C25D7.10, cdc-5L, egl-27, attf-4, C50F7.5, ceh-41, saeg-2, nhr-171, rbm-26, egl-5, unc-130, sma-9, eef-1A.1, cep-1, R144.3, nfyb-1,
lin-26, dpl-1, moe-3, myrf-2, pbrm-1

Structure: ABpraapaa
embryonic cell
Identifier: WBbt:0006108
Parent terms: is a embryonic cell
